# abnormal circulating leptin level

Organism: Mus musculus
Source: Mouse Genome Informatics, Mammalian Phenotype annotations of single-gene genotypes

anomaly in the blood concentration of the peptide hormone secreted by white adipocytes and believed to regulate food intake and energy balance

Genes whose perturbation gives this phenotype (4):
- Tnf (tumor necrosis factor): Tnf<tm2Gkl>/Tnf<+> PMID:23977107
- Klb (klotho beta): Klb<tm1.1Akha>/Klb<tm1.1Akha> PMID:23209629
- Tlr4 (toll-like receptor 4): Tlr4<Lps-d>/Tlr4<Lps-d> PMID:17519423
- Agtr2 (angiotensin II receptor, type 2): Agtr2<tm1Tin>/Y PMID:15793237

Further genes annotated to more specific terms (210):
a Acacb Acss1 Actb Adcy3 Adig Adipor1 Adra1b Agpat1 Agpat2 Agrp Akr1b7 Akt1 Akt2 Alkbh7 Alms1 Alox5 Angptl6 Ankrd11 Ankrd26 Apmap Apoc3 Apoe Arrdc3 Arv1
Atm Bbs1 Bbs10 Bbs12 Bbs2 Bbs4 Bcat2 Brd2 Brs3 Bscl2 C1qtnf9 C3 Cacna1b Camkk2 Cav1 Cavin1 Cbl Ccdc3 Ccdc80 Ccdc92 Ccl2 Cd36 Cdkal1 Ceacam2 Cebpa
Cebpb Cers6 Chrm3 Cideb Cidec Clic5 Clock Cnr1 Cpe Crbn Creb3 Crebbp Crh Crtc3 Csf2 Ctf1 Cyp19a1 Ddi2 Dgat1 Dmbx1 Dok1 Drd3 Dsg3 Eif4ebp1 Elovl6
Esr1 Fabp2 Fabp5 Fbn1 Ffar3 Ffar4 Fgf21 Foxa3 fpw Fto Gatm Gcgr Ghr Gnas Gng3 Gpr26 Gpr61 Gt(ROSA)26Sor Gucy2c Hap1 Hdc Helz2 Hint2 Hrh1 Hrh3
Htr2c Ikbke Il11 Il1r1 Inpp5k Inppl1 Ins2 Irs2 Itprid2 Kbtbd2 Kdm3a Khdrbs1 Lep Lepr Lgals12 Lif Lipe Lmna Lnpep Lpin1 Lztfl1 Mapk8 Mapk8ip1 Mark2 Mc3r
Mc4r Mchr1 Mir22 Mkks Mpzl3 Mrap2 Mstn Ncoa1 Ncoa3 Ncor2 Neil1 Nmu Nmur2 Nos2 Nos3 Npbwr1 Npffr2 Npy1r Npy5r Ntrk2 Nucks1 Oma1 Or12d17 Or4m1 Osmr
Otp Pcsk1 Pde10a Pik3ca Pla2g1b Plaat3 Plekhn1 Plin1 Plin2 Plscr3 Pmch Pnpla2 Pnpla7 Pnrc2 Pomc Pparg Ppp1r3c Prdx5 Prep Prkaa2 Prkab1 Prkar2b Prlh Prlhr Prlr
Prox1 Ptcd1 Ptgs2 Ptpn1 Ptpn11 Pyy Qrfp Rai1 Rapgef3 Retnla Rln3 Rps6ka3 Sat1 Scn4a Selenom Serpina12 Sertad2 Sik3 Sim1 Slc27a5 Slurp1 Snap25 Socs3 Sqstm1 Sstr5
Steap4 Tgfb1 Thra Tlr2 Tnks Ubb Wdtc1 Wfs1 Zbtb20 Zeb1

Identifier: MP:0005667
Parent terms: is a abnormal circulating hormone level
Child terms with annotated genes: decreased circulating leptin level (114); increased circulating leptin level (106)
